Organism: Drosophila melanogaster
Source: FlyBase phenotype annotations (phenotypic class, or the anatomical structure affected)
Further genes annotated only to more specific terms: 816

Genes whose perturbation gives this phenotype (1):
- bora (aurora borealis): bora<15> (somatic clone) PMID:16890155; bora<unspecified> (somatic clone) PMID:16890155; bora<18> (somatic clone) PMID:16890155

Phenotype: head sensillum
Any sensillum (FBbt:00007152) that is part of some head (FBbt:00000004).
Identifier: FBbt:00004114
Parent terms: is a sensillum; part of head
Child terms with annotated genes: labial sensillum (33); adult head sensillum (798); embryonic/larval head sensillum (41)
